Gene set: Malnutrition
Species: Homo sapiens
Database: Enrichr library GeDiPNet 2023
Set type: genes associated with a disease
Resource: http://gedipnet.bicnirrh.res.in/

Genes (26):
ARHGAP29, DLX4, ACTG2, COL7A1, SAA1, POLG, MMP1, NECTIN1, MTR, CDH1, LIPA, SLC7A7, DLG1, TYMP, IRF6, EDNRB, PURA, MYO5B, TP63, ALDOB, CBS, SAR1B, MSX1, BMP4, MTHFR,
COX4I2
